Organism: Homo sapiens
Source: Harmonizome dataset JASPAR Predicted Human Transcription Factor Targets 2025
Set type: transcription factor
Association: target gene-transcription factor associations predicted using known transcription factor binding site motifs
Measurement: association by computational motif search

Genes (2500):
H4C15, KRTAP4-4, KCNN3, KRTAP4-12, KRTAP4-3, KRTAP2-3, ATXN2, H3C7, KRTAP4-6, POLGARF, GLS2, LRP8, PAH, IGFBPL1, KRTAP4-11, NAP1L3, NRG2, KRTAP2-2, H2BC4, KRTAP4-2, TENM2, DACH1, FAM25G, DPEP3, ZNF835,
KRTAP4-5, KRTAP4-1, DNM1, KRTAP4-8, FAM133A, CAPN6, ATG4D, FBXO11, S100Z, SEMA7A, CCZ1B, STC1, IRS1, MYZAP, PIP4P2, IL3RA, PPY, ST20-MTHFS, ZNF821, RNF224, KRTAP10-11, AFDN, NEXMIF, NAPSA, GLG1,
LINC02893, PHLDA1, SRPX, KSR2, CIROP, ORC4, CCDC74B, SCYGR1, PIP4P1, COLEC11, UBE2L3, PSG8, SLTM, BUB1B-PAK6, NPIPA8, PPP3CA, ANKRD65, FLII, IRF2BP2, ZBTB2, SIGLEC7, CDKL5, ST8SIA6, STRC, PLBD1,
VTCN1, ADAMTS8, LONP1, CT45A8, SCYGR5, SCYGR7, PXDNL, P2RY8, ATP6V0D1, TIMP4, CDH2, ADGRG5, CAMK2G, OPN1MW3, MAGEL2, SLC6A4, ASMT, CDPF1, RSPH6A, MCFD2, GHDC, NDUFA2, PLEKHG5, PROC, KCNJ6,
MEGF10, TMEM213, ACE, SEPSECS, JAKMIP2, PTAFR, GPT, PDK3, ACTG2, ZNF860, KRT78, ADAMTS2, NPPB, CLIC4, TTLL10, HNRNPCL4, SIGLEC8, CCDC166, LCAT, HCRT, TMEM121B, YIPF2, TMEM229A, TTC13, ARV1,
PEAK3, SCGB1C2, NOTCH4, RRP1B, TBC1D3G, DUT-AS1, KRT85, PLCH2, GNG14, KRTAP16-1, SLC4A10, GPRC5C, NLRP2B, TRIM6-TRIM34, CARMIL3, SCYGR6, OR1J1, PRR35, SNRPD2, ZNF646, LCMT1, DLEU7, BACH2, NPDC1, EVPLL,
ARMC5, AZIN2, UBAC1, NBPF8, FAM236C, DGKI, PTPN23, U2SURP, SAPCD2, CXCL10, PHGDH, DAND5, ADCY5, DPP7, MTMR14, NUFIP2, PRPH2, UNC119, MBLAC1, OR51D1, TEDC1, SH3KBP1, NEFL, SPPL2A, RGPD3,
PCDHB16, GSPT2, SLURP2, RNASE10, TASP1, NCBP2AS2, C1RL, ELOF1, CADPS2, NIT2, DPEP2, KRT86, DHODH, ZNF213, MVD, CST7, H2AC11, IL1RN, PDIA2, TXNDC11, DFFB, APOB, PLA2G6, DGCR6L, SIGLEC14,
SIGLEC5, PLSCR3, EPHB2, CD93, TMEM158, USP48, AMFR, FUCA2, EIF4G2, CORO7-PAM16, ETNK2, FMNL3, SLC37A3, OTOP1, TSTD1, TUBB3, GCC1, SLC52A3, ASPH, RGL3, CCDC106, CPA6, MCC, BRICD5, METAP2,
METTL17, TIMM10B, ARFIP2, ALPP, RBM39, GFY, PTH2, MYG1, RNF7, FAM240A, EXOC8, SLC50A1, EIF4EBP3, PGAP1, INKA1, IL10, TRPM1, TAC4, PIKFYVE, CPXM1, PANK1, STRA6, LYPD6B, AVPR1A, BATF2,
RTN4, CAPN9, MDM2, DUSP12, LINC02560, SCYGR3, ART3, GNPDA1, SCYGR8, ZNF668, CTAGE8, IFFO2, TCERG1L, RPS4Y1, TEX19, HMHB1, POLR2L, LSM10, NSFL1C, SEC16B, LTB, VPREB1, CYB5A, RERE, LTB4R,
CIDEB, CSPG5, EME2, PRR23D2, ERVFRD-1, NR1H2, LHFPL3, SPRYD4, OR7G1, ICAM3, TSC22D4, ZNF282, MINAR2, ROM1, KY, HMGN3, SERPINB6, CTSW, TMEM80, MUC17, GPR39, SDCBP2, ATP5IF1, RCAN2, KRT6C,
BOK, THSD7A, KCNMA1, ZNHIT1, ZNF652, PCOLCE, CNRIP1, RNASE12, HGFAC, ARPC4-TTLL3, SMIM10L2B, CDH15, TM9SF3, CROCC, GGTLC3, ACTN4, KDELR2, SCO2, BBS5, CHST12, STK11, BRD1, FGD4, MCTS2, ZNF485,
ECE1, CILP, LCE1A, CFAP70, TARP, F8A3, PHLDA3, ADGRE5, SNX14, ADI1, PODXL2, KRTAP5-2, ITM2C, SF3A3, REV3L, CNOT6, TTLL2, TMEM130, RNASE1, COX4I2, MAP4K5, MORC4, HSF4, SLC28A1, ZBTB47,
TUBA3E, UPF1, ACTRT2, SMARCAD1, TBC1D17, CELA2A, SPAG4, KCNJ18, ANKRD17, BTNL2, PDZD2, RFFL, CHRNB4, NPIPA2, SP3, PLD6, SLC2A13, PAK4, TUSC2, DIPK2A, PUS7, KCNH1, KRTAP5-11, NCBP2, SPDEF,
SDF2L1, NPBWR2, OCA2, MAP6, SORD, GSTM4, INS-IGF2, INS, KLHL2, REC8, ADAMTSL4-AS2, MAP4K2, AKR1B10, IL9R, KCNK6, PTGIR, MINDY1, LILRA6, ABCC8, AGBL1, SOWAHB, ALKBH7, WNT4, BTBD19, SMIM14,
TCHH, CSTB, ZNF197, ZNF727, SGPP2, SAP25, LCORL, KRT6A, MAGED4, DEGS1, HSPB1, INO80E, EFNA3, GPD1L, MAGEA2, ISL1, RANBP9, LRRC74B, SIGLEC9, SIX6, CITED4, ROCK1, ZNF581, ZNF580, FZR1,
KRT6B, ANKRD52, IER5L, BATF3, TAF1C, SYCP2, SPANXA2, LYPD3, PGLYRP4, HAS3, GPR37L1, KCTD2, S1PR4, ICE2, ERCC6, CTAG2, ZSCAN5B, BCL11B, NOL9, ACP4, MEIOC, GHRH, ACOT8, UBB, CRK,
FAM246A, SLC38A1, FOXJ2, MGAT5B, SZT2, GGT5, TAF1D, LRIG3, SCPEP1, FGD1, TAS1R3, SLPI, KRTAP10-2, UBTD1, PCDH11X, PCDH11Y, FCHO2, SHISA5, LRRC4, CENPS-CORT, PADI6, CENPX, KIF22, PNMA8C, ACSF3,
SQSTM1, SEC14L2, RAB19, STK39, MIPEP, PCDHAC2, CATIP, HRCT1, RPS6KA3, ZYX, SOX10, APLN, ADGRG3, SEMA3D, CD70, PLA2R1, TMEM52, DLX2, SLC25A22, LINGO4, FANCF, CCDC89, CCDC185, ATP2A1, TFB1M,
CYP11B1, GNAI2, ITPKA, UBE2QL1, CYP20A1, TRIM73, SLC22A6, CISH, CCDC187, OR2V1, TMEM11, BORCS7, PANO1, OBSCN, SLC7A11, CYRIB, EPPK1, MCOLN1, CT45A7, P4HB, CIB4, RAB5IF, TRPV3, LIPE, SOS1,
ANKRD39, ARMCX5-GPRASP2, KRT81, TBC1D3I, APOBEC3D, TBC1D3K, TBC1D3E, MRPS34, ASCL2, NOP2, MEI1, NDUFS2, SERPIND1, HIPK4, LHCGR, NDUFAF1, SNRNP35, MARK3, PDHX, SAMTOR, CDRT4, KRTAP10-12, NSG1, PIWIL3, KRT83,
HSPA14, MSANTD7, POU2AF1, TLR8, HROB, TERF2, FREM3, ASAH2, TMT1B, SLC15A1, AIFM2, MSL3B, KIF3C, UGT3A2, AKAP10, CATSPERG, MIEF2, CDNF, CXCL5, HOXC8, VIL1, SHISAL1, SEC14L3, SYTL1, FAM220A,
SMIM10L3, GPHRA, GRAPL, RNF186, TTK, MICB, TMEM167A, SYNPO2L, RNF43, MAS1L, BEND6, RCCD1, IL17REL, LRIG2, MYO5A, POLL, FARP1, STK32C, ABCF3, CTHRC1, NICOL1, PON1, MT4, MRPL41, EMC4,
PRKAB2, CA5A, MED25, SLC25A47, MYO7A, NCK1, PLEK, PIK3R4, USP18, POMT1, MYH13, CHCHD7, SNX8, DDX56, ATRNL1, AGTRAP, ACD, AFF3, HUNK, GPR15LG, COPS3, NLRP3, GPX2, CRABP2, MTMR6,
NOP53, GPR155, TES, PPM1H, MRC1, TRIM56, RMI2, TNFSF9, SLC51B, SLN, PLCB4, SSBP4, CPNE3, MOGAT1, JUN, TNS1-AS1, ZNF534, DIDO1, PCNX4, MTHFD2, CCDC121, ATP6V0A1, HEBP2, FAM78B, PRLH,
ARHGEF2, SLC7A4, STK4, CCT3, LCTL, ZNF362, CD8A, LGALS12, CCDC160, EVPL, DOHH, CEP295NL, CCM2, BNIP3L, STIL, EGLN1, SLC5A11, NCAM2, CCL2, DCBLD1, AK2, RSAD2, PVALB, POTEF, USP27X,
CACNA1S, FPGS, ASB1, SLC45A4, HOXD9, LGALS9C, ACSBG2, QRFP, LARP6, NCAPG, SLC14A1, ZNF91, ZNF394, ITGB4, FKBP5, ZNF614, FRS3, TOMM6, GPX4, FAM240C, PIGU, TRIM37, TIPRL, GALP, STX4,
CLDN15, SRL, MRPL35, UAP1L1, ZKSCAN2, DUSP13B, CNOT7, BOC, GPHA2, SMCO4, CAPN11, SAC3D1, AK8, SLC16A2, GRAMD4, SIRAL2, THEM5, SULT1C3, ENSA, SLC44A1, ATRN, MTERF4, GNA12, UCMA, KCNA2,
TUBA4B, TMCC1, WWC2, TTC31, CCDC142, TJP2, FAM193B, KIF7, PHOSPHO1, PSAT1, ADPGK, SMIM40, DNAJC5, SCN5A, CARD9, TLE1, ABCA3, PERM1, CYP4F3, LRRC58, FKBP3, CST4, REXO2, IFI35, ACSM4,
ITGAX, LRRC27, TIMM22, MICOS10, ZNF687, PPP1R9B, NPHS2, CCDC200, ANKK1, PADI3, NPIPA5, ZC3H3, ZNF563, TAF11L7, TPST1, GRID1, METTL5, NLRP2, CXCR5, IKZF4, DNAJC3, CNPY3, SOWAHC, NUDT19, CHRNA5,
JKAMP, L3HYPDH, MAP3K9, SLC8B1, SLC39A2, AVIL, NEFM, SNX10, BCL2A1, GFM1, BRWD1, PRB3, DYNLT4, GNPDA2, ZNF461, PRKCSH, LRIG1, SRGAP2, CEP250, CAPN8, CDC45, UFD1, GPR31, UGT1A4, PARD3,
BAHCC1, MAPK8IP3, SYT12, SMOC2, SLC47A1, AOPEP, TSPEAR, TMC1, FBXL15, PGBD4, PDHB, DEFB118, SPG11, DEXI, URAD, PRR33, RGL4, SET, BCAP31, CHRNG, CD79A, ERICH4, SLC75A1, WWOX, MPV17,
THRSP, SERPINA9, RNF112, KIZ, NOVA2, PSMB11, ZBTB43, ZNF395, NAP1L2, GDNF, DNAH14, SEMG1, SLC23A1, SFTPC, IFNL1, SIGMAR1, NACA, ZNF799, GNA15, UTP11, GPR156, CREBL2, CLIP2, CCDC74A, NABP1,
IRS2, TAF6, MOV10L1, ZMYND12, PRAMEF26, UGT1A5, MIPOL1, BRIP1, TNFRSF18, CDA, KCNK9, FUT3, UBQLN3, MTHFR, LRRC38, ENO4, CD84, TNFAIP1, IFT20, RNF139, UGT1A3, CYSRT1, FCHSD2, PAQR9, SPAG8,
CHIC2, PANX2, POLR1D, TACR1, LGALS1, ZNF43, PI4K2B, LGALS9, ZNF83, TREML2, CLN8, GRPEL2, MMP1, TNS4, HSPA4L, TCEAL6, SPIN2B, TMEM223, TEX15, CRY1, ADSL, QSOX1, ZNRF1, EEF1AKMT4-ECE2, HOXA13,
FAM120C, NAALADL1, STMN4, TMEM278, PDPK1, NMRK2, CDK10, STK32B, MAGEA6, TMEM210, HOOK3, STON1-GTF2A1L, AGAP9, LRRC26, ZNF7, SNCG, RAPGEF1, IGDCC3, FAM171A1, RPL15, STK24, TOR2A, BABAM1, CPED1, JADE1,
SLC22A17, OR1N1, IDI1, BMPER, GOLGA7B, DHX34, ZNF443, DCP2, LCNL1, OPRD1, ZNF709, RFTN1, APLNR, LAMA2, CHD6, SMAD7, GSPT1, UFC1, LAMA4, TRIM58, PTPN12, RBL1, SGO2, SMIM22, SEPTIN12,
PTCD2, CMTM5, LZTFL1, YTHDF1, CADM2, HMGCS2, BAD, RUNX1, PDF, RNF14, BLK, ZNF319, MTCL1, RBM15, SLCO3A1, SLC7A10, CYP21A2, SGK3, MOCOS, PKD1, AURKAIP1, CRACD, OXER1, RPS3A, TET3,
PSMA7, RAB40C, TNFAIP3, SLC9A7, NDRG3, TTC39A, UBE2Z, HES5, LTF, HARS1, DZIP1, METAP1, CLDND1, GOLT1A, CHODL, DHRS7B, CDCA4, NKAIN2, ADAD2, CLDN19, PUDP, PLCB2, DEFB103B, HLCS, TMIGD2,
SHF, KCNA4, CLVS2, MMP16, ITIH3, PLPP6, AQP2, NTHL1, MRC2, H2BW1, FIGNL2, P2RX5, FGF11, P3H3, PLAGL1, JDP2, CYP8B1, KIF18B, PHYHIPL, MED8, ZFYVE19, DYNC1H1, MUSK, CPSF4, GRSF1,
PSRC1, LTA, TMEM106C, CYP11B2, PRUNE1, GLYCTK, SLC9A2, ZYG11B, NOTCH2NLB, SPC24, SERPINB8, SYT3, KRTAP4-9, CA7, PDE3A, NDUFB6, NCAN, TXNDC16, OR10H1, KCNG4, KCTD19, LRRC36, UCN, RAB43, PEX10,
NOVA1, TNRC6B, MED17, EMILIN1, CCDC73, MCMBP, NHLRC1, CAMSAP2, FCGR2A, UVRAG, PRSS50, ANK2, TMEM41A, HNRNPA2B1, NBPF11, ASCC1, POU3F2, ETNPPL, HECTD3, KRT33A, RIMBP3C, RIMBP3, PRR3, NUCB1, ZNF441,
NDFIP2, GAS2, NID1, HPS4, CLPP, TAS2R38, NBPF10, TRAF3IP2, RAX2, RALYL, TEX261, CTAG1B, NUP188, DOLK, PCDH10, SLC29A1, ST3GAL1, SLC25A37, CLMP, REEP2, CCER2, SPSB1, MYCBP2, SLC35D4, DLGAP3,
MBLAC2, NBEA, ZNF660, CTBP2, PLOD3, KCTD17, SEL1L, ANKAR, NID2, VWF, SLC30A10, LCP2, CENPVL3, KLHL1, KRT34, NSMCE4A, WDR90, KRT9, ING3, GJC2, SIGLEC16, ATP5PF, ANAPC2, HOXB8, PGLYRP3,
RIMBP2, KRTAP1-5, CD163L1, MT1E, TACO1, VLDLR, LRRC47, KRTAP1-3, NUPR1, SELENOK, KRTAP5-1, CTNNBIP1, PSMD12, ZNF529, VWA7, ZSWIM3, NECTIN3, HS3ST6, CISD3, RSPH9, GFRA4, KRT74, DUSP28, OR7G2, LMBR1,
ZNF696, NELL1, EGR3, PLA2G10, CLCNKB, DTD1, LCN9, GPR20, CGB1, DAPK2, KRTAP1-1, HR, PROX2, ZNF260, ARPIN-AP3S2, GRM6, GPRC5A, LRP11, NBPF3, GEMIN4, IFNL3, SLA2, H2AC19, RNASE2, PAQR3,
RNASE7, PCSK4, CTBP1, CCDC28B, NAT9, LRRTM1, NRSN2, N4BP2L1, NAAA, LYST, S100G, CT45A10, SLC25A6, UNC45B, PCMT1, ISOC2, F11R, DNPH1, TRABD, ANKRD23, GPRASP2, SPATC1, SPTLC2, ZNF3, MKRN3,
ISG15, TRIM5, OR56A3, KPNA7, STAP2, TPSG1, AAR2, BHLHE22, VPS39, MT1X, ACTRT1, RNF225, SPOUT1, LAIR1, DRICH1, GNAT1, FAM171A2, KRT31, TALDO1, TPST2, BANP, RFPL1, CUL9, APOBEC3G, SFTPA2,
RANBP1, EXOSC6, CRTC2, ZNF285, POGLUT3, EIF2B4, ADRA1A, TRNP1, NAE1, VAPA, ZBED1, DHRSX, HEPN1, MYOM3, NRGN, SLCO6A1, ARFGAP3, KRT17, NFKBIL1, USH2A, KRT33B, HSF2BP, CTXN3, EIF2AK2, MT1B,
LARP1, TAS2R41, IL32, TMEM109, SPEGNB, SYN1, CA14, CCDC69, ZBP1, CSF1, GAPDHS, ODAPH, GRK1, HBEGF, IQGAP1, WSB1, GID8, PPEF2, NOL6, RPS20, SCGB3A2, SFXN5, ZNF793, ZNF329, PPP1R14A,
PLPP4, ZNF37A, ARL4D, CCDC194, AZU1, CKLF, TK2, CKLF-CMTM1, NUTM1, NOP10, PGLYRP1, PWWP2A, CRTAC1, GTPBP8, PARP10, GNG2, TBC1D12, YARS2, SCT, ENTPD2, TUBA3C, MBD4, RASSF2, CST11, EME1,
NIBAN2, EIF4B, MIOS, MTMR12, COQ4, MAP6D1, NAV1, RHOD, CEP135, ERBB3, NXF1, VSX2, DNA2, NCOA3, L1CAM, FAR2, LHX5, NDUFAF3, ANK3, LPCAT4, NDUFB2, HSPA6, SIAH2, COG8, CCDC87,
CCS, TRUB2, VWC2, DHTKD1, MORF4L2, LHFPL5, ZBTB35, NRROS, PIGX, KBTBD6, SPOCK2, LCE5A, NME6, LAX1, NOCT, ATP7B, FRMPD1, TCF15, PFN1, CMPK1, NPIPB15, IQCN, BCAN, SHOX, DOCK9,
MYOM2, GRIFIN, IDH1, BCKDHA, KARS1, DPAGT1, ADAMTS15, TMEM94, ZNF862, VWA5B1, RBM44, RHBG, TFAP2C, PIP4K2C, IGFBP3, HS3ST4, GDPD5, TMPRSS9, RPL11, TVP23A, KLC4, COMP, RPS21, GNE, TMPRSS4,
EPOR, SCAF11, TNFRSF13B, ZZZ3, RNF13, DNAAF11, ALG14, ATF7IP2, CANX, F12, ZNF728, TNP2, NLRP4, CFP, UBE2V2, PSMB5, MTERF3, AP5S1, OR14A2, PYGM, ANKRD2, MYADML2, CST9L, STMN2, CNBD1,
COX6A1, KSR1, RAB6A, RAB6D, LCE3A, CABP5, NUP214, RRAD, THY1, DHRS4L2, MMP9, STRIP1, LAMTOR1, TOMT, ANKRD30B, MGAM2, IGSF22, SNAP25, RAMP1, MICU3, NAA16, H2AC4, NME4, TRPV1, GPATCH1,
ASCC2, DLG1, CRELD2, CLCN1, NTNG2, FBLL1, FZD9, PSMD6, GAS1, MTIF2, PTGER3, ARHGEF37, CSNK1A1, TTR, PACSIN1, OR10G2, HOXB7, CFAP107, ALG11, MAMDC2, ATP10A, GPR173, LRCH3, CTRB1, PRICKLE1,
CARD16, MYOCOS, POLE2, ASTL, ATP13A3, SEL1L2, HERC1, ARNT2, CRYGB, AIF1L, PBX4, CTRL, XAGE1A, ARPC5L, RPL35, LCN15, TMEM92, SCRT1, GCAT, TEKT5, SUSD6, PHF21B, AGAP3, RPL36, PLA2G4F,
NPIPB8, EIF3CL, CMTM4, PPP4R1, PRKCH, HLA-DRB3, SPRR2A, NANOS3, SCYGR4, SCYGR10, VAX2, ADO, PABPN1L, NUDT14, VMP1, PPP1R15A, ZNF160, SASS6, TRMT13, NPIPB13, HNRNPH3, SNUPN, AKAIN1, MRAP, BMP4,
CTAGE6, ROBO1, SLC38A11, LZTS1, CIITA, SLC35D1, COX6B2, TERB1, NCAPH, TJP1, LTA4H, FAM151A, MORN3, PTPRA, CTNND2, NLRX1, FUT2, NOP58, CRIP2, ISCA1, MESP2, CMA1, KLKB1, MAP4K3, DENND1C,
PNMA6A, WASHC2A, WASHC2C, STX2, ETV5, SLC45A1, TOMM5, TMEM265, GARIN2, OTUD6A, AFF2, NOTUM, PCYOX1, CDRT15, LDHD, TTC24, ATP6V0A2, SLC35E4, PCDHB6, TMEM115, XKR3, ALPK2, POTEB3, TBC1D25, NANS,
LNX2, TRNAU1AP, POLN, HAUS3, GPS1, GPR139, ATP2B3, NAP1L5, SLC35E2B, GNA11, CHRNA2, HMCES, KNDC1, PAK1IP1, ORAI2, UBA52, F8, CYLD, CDIN1, ABCC9, RFC4, IL24, TWIST1, CYP3A7-CYP3A51P, TMEM95,
IFNE, FBXL2, TREX1, PDE7B, RAP1GAP2, UBE2M, PLAAT4, CSRP1, AKNAD1, CLCC1, LARP4, COIL, SMARCE1, TUBB4B, CYP46A1, AMZ1, TUSC1, LINGO1, REDIC1, PITHD1, TAGAP, USP14, SKOR2, ATP1B2, VWA1,
BCL2L12, SEPHS2, COASY, GSTT4, ZNF627, CDO1, SLIT3, EGFL7, ZNF93, CEBPZOS, MED24, ARHGEF6, PROP1, MPHOSPH8, SFXN3, CAPNS1, CXCL16, MAGEA2B, MYOD1, EWSR1, DPYSL3, KLHDC4, MPHOSPH9, LONRF2, AMHR2,
MAP2K7, FARSA, LRRC10, GINS4, INSM2, KIF1C, DOP1A, IFITM1, PRSS53, UBE4A, UPK3BL1, XYLB, NALF1, GIMAP5, KIAA0040, THPO, PXT1, RBM33, FAM193A, CNKSR1, LCE3B, SMIM47, GNG3, HLA-E, TFAP4,
PCSK1N, PRMT1, TTC19, ZSWIM7, TBX21, NPHP1, NDEL1, AZIN1, LEFTY2, SMPDL3B, CHD9NB, MOB2, URB1, MUC20, NDUFS1, ALPK3, DUSP14, BGLAP, TCN2, PES1, CNBP, CDIPT, DALRD3, KRTAP12-4, PIGO,
GJD2, FAT4, ZBED2, ALOX15B, AP1G1, BSG, ABCA2, SLC30A6, TNNI3, TMEM203, NDOR1, IMPA2, SLC29A2, SEPTIN10, SLC24A4, POC1B-GALNT4, DGKK, TOX2, RPL3L, ISY1-RAB43, MYMK, POLK, TMEM145, ATP6V1G2, BLOC1S2,
GMNN, EPSTI1, SEZ6, CDH23, SLC5A1, SFRP1, UBE2G1, NRIP2, SH2D2A, MYH14, DCUN1D4, UBE2Q1, FAM187B, LRRC15, CDK5R2, SDF4, ARCN1, ATP6V1G1, CPSF4L, S1PR3, TMEM132C, IL22RA2, PPCS, DDX55, ASCL5,
CTSK, MOCS1, VAMP7, LNX1, CCNI, SPDYE18, UBL5, FBXL12, LAS1L, FAM184B, LIME1, ULBP1, AQP10, KRTAP13-1, METTL23, H6PD, GABARAP, WDR44, SNAPC4, CTNND1, PDE5A, FADD, MIA3, MAGEA3, RETREG1,
OSBPL5, CTPS1, NODAL, LAMTOR4, PI16, ZNF212, TFAP2A, ACKR5, FIGNL1, SBK3, MAX, P4HA3, ARHGEF19, CAPN2, PANK2, HNF1A, SLC25A41, KCTD8, PPBP, PIM3, APOD, DTNB, TRIM17, SLFN14, PKP4,
LGI3, U2AF2, TH, ZDHHC18, RPS11, TMC6, SORL1, ERCC1, APBA1, TRIM41, SOX21, VCAN, WDR53, ASPSCR1, OR51L1, CCDC27, DCUN1D1, RSPH3, VMA21, ASB16, HCAR2, SPATA32, IRAK1BP1, SEPTIN8, GPR152,
CABP4, NEU4, PRDM1, SMIM46, USF2, RBL2, DNAJC4, FBXL13, OR52B2, SLCO2A1, ZNF300, WDR55, MIOX, POLR2J3, TMCC2, SOX3, RPN1, PIK3C2A, NUCB2, SFXN1, GBX2, TRIOBP, KCNMB4, PGLS, SDC3,
NDUFB7, PSCA, CPSF6, RSL24D1, COPS2, CEP126, TMBIM4, PDE4C, VMO1, AMPD2, CD27, TMEM179B, IZUMO4, MOB3A, MAP10, FITM2, EXTL3, FADS6, TAF11L8, CLPTM1, TMEM170B, ACSS1, SNAP47, ECHS1, RAB4A-AS1,
NR3C1, IFNL4, HACD3, ZSCAN30, AQP12A, ICAM1, ACER1, ERP29, BRMS1L, MAFK, HDHD5, TMPRSS5, KRTAP24-1, GADL1, ADCY4, PLAUR, IQSEC1, PKIB, SERINC1, RMDN1, TRMT61B, CYP4F8, POP5, STAMBP, CD36,
LDOC1, KLHL35, SLC25A2, CFAP53, DNMT3A, TRIM65, PIK3C2B, SCRN1, TPGS1, HOXA4, PSMD8, RGS11, RABEP1, KXD1, MROH1, CSAG3, PROB1, EBNA1BP2, CCL25, ACKR4, SLC7A13, LHB, CROT, ZNF114, TAF1L,
DRC11L, ZNF879, EIF4H, SPAM1, FAM110A, PSMA8, ASPNAT, RORA, NKPD1, COX18, THUMPD1, GATAD1, APOBR, NBPF15, SOAT1, XXYLT1, NUP98, MAGEA10, KCNN4, CFAP47, PHYHD1, JTB, CRTC3, SUGP1, ANP32E,
MAP3K12, GPIHBP1, COMMD4, CT45A1, RRAS, CDON, DECR1, MAF1, SLC39A11, PEBP1, VSIG10, LUC7L, MAPK1IP1L, ARL17B, RGS10, C1QL2, TPH1, RHBDF1, SMIM42, WBP4, PWP2, OXNAD1, LARGE2, DPF3, ITIH1,
MS4A8, BLNK, SLC25A15, PRAC2, SERPINE2, TTLL13, ATOSA, BCO1, SLBP, GDPGP1, TREM1, RHBDL1, NEURL2, UTP14A, BANF2, DEFB115, DDTL, GLOD5, BCR, GJA10, TUBA3D, RTN4RL1, FBLN2, DNAJB8, GPBAR1,
PEDS1, PDCD2, CSF2, HIGD1B, LIMK1, MED9, FAIM2, C2CD2, ACTL8, FKBPL, CERS6, ANGPT4, COLEC10, RNF114, XPNPEP2, NFRKB, CBR1, ENTHD1, MYCBPAP, LIAT1, SCARA3, EXTL1, HYPK, GTF2IRD2B, DND1,
CPXCR1, TAC3, VPS37C, CCDC188, GIGYF2, ASPRV1, LMO4, ECHDC2, SPEM3, SPART, CCDC141, WDR37, TRMT112, PRDX5, GMIP, SNAPC2, ZBED6, ZC3H11A, ZNF354A, MED4, TNFRSF8, ADGRV1, LGALS3BP, ARF1, HNRNPU,
SHFL, CCND2, GCM2, CES5A, HLA-DMB, SF3A1, TAGLN2, SLC38A3, BEGAIN, NPTX2, RIN1, KCTD11, IRS4, COPS4, SLC25A40, EPN2, ECH1, STARD9, ZNF804B, IKBKG, B3GNT2, BRF2, ACSBG1, FBXO30, ASS1,
ABI3, ZNF813, MYO5C, MPZ, PRR15, PCBP3, PCCA, NRAS, ITSN2, TP53AIP1, TBL1X, LEUTX, SDCCAG8, MT3, AFF4, TPD52, H2AX, EPHA7, PKIA, SCN3B, CHTF18, NSDHL, WFDC5, RELB, CPAMD8,
CHI3L2, TOM1L1, TMA16, YIF1B, UBA3, IL7, CPVL, CD248, CHRNA3, ZNF44, MYO1E, ARL10, ZFAND4, CFAP97D2, TSPAN32, SLC22A25, MUC12, CERS1, ZSCAN21, A2ML1, CD81, TKFC, KCND1, BCL2L10, SLC7A6OS,
PRMT7, RBM34, ARFGEF3, FUT6, RNF123, NPTXR, GPR142, IRAK2, TECPR2, HYI, CINP, FCGRT, SYNGR3, CHURC1-FNTB, IFITM5, NFX1, DHRS1, ATP5F1D, H2BW2, AGPAT2, ESCO1, PNPLA2, CRAMP1, TOLLIP, LRRC8D,
NATD1, RXRG, RASGRF1, COLGALT1, RAB40AL, LYZL2, PLK1, FBXO21, ZNF382, LRRC2, GALR2, LRBA, DENND3, GCSH, CFAP36, UBQLN1, DISP2, NPRL2, MAN1A2, CNTN3, SLC5A4, ACAA1, LRRC34, LRRIQ4, ZNF492,
TMED2, QDPR, C5AR1, STIP1, SGSM1, TENT5C, ITGA2, TRIM33, SNRPC, ZNF331, MCU, NQO2, SKA1, COX6A2, OTUD6B, PCGF3, SYSRN, NELFCD, LRRN4, LMF2, FAM47E-STBD1, ETFBKMT, NUP54, ALX4, PLAU,
PRSS51, TSC1, SULT1C4, MDFI, TRIM11, PDCD6, TIGD3, SOX7, DEFB103A, CD99, TPTE, C1QA, ACVRL1, PITPNM1, NECTIN4, PCMTD1, RPS5, PET117, HSPA1L, STMP1, CCL4, HSFX1, MYO18B, SIM2, DTWD1,
FAM227B, PLEC, SHOC1, ECSCR, STIMATE, STIMATE-MUSTN1, RALGAPA2, SOHLH1, CDC16, DEGS2, ERN1, MFSD6, TEX26, MCEMP1, B3GNT9, PDIK1L, SPATA12, OR6J1, CHAMP1, RTBDN, NPRL3, MMS19, PPIF, CEP152, WDR82,
GALR3, HTR3A, GADD45GIP1, ZNF829, ZNF568, ZNF205, FAM50A, ARHGEF15, GAS2L2, FTCD, SMIM44, PRAP1, KHDC4, PTPRU, OR5D13, WNK4, AQP8, MNX1, VPS37B, ABCC5, CTIF, PRTN3, GRM2, UVSSA, ZNF526,
ZMPSTE24, TLCD1, ASDURF, CDC123, RBFOX2, GKN1, HSBP1L1, RAB42, TUG1, MORC2, SCAI, CDH18, TNKS2, DYDC2, SERPINA6, RDH13, DTNBP1, TMEM215, ST8SIA2, ZNF367, SPRR1B, ADAMTS4, RNF25, OVOL3, TMEM42,
TPO, RSKR, SPATA31F1, TIRAP, CEP104, CCR1, ENPEP, CLDN3, ADGRE2, CCNG2, RPP40, CDY2A, MAT2B, ATP2B1, MAN2A1, SIRT2, TAB1, ENGASE, CRISPLD2, CFAP57, ZBED11, EDDM3A, RBMS1, SWAP70, ESX1,
TANK, NUDT16L1, L3MBTL1, SLC23A3, PTPN6, KPNA6, PVR, GARNL3, CFHR1, VDAC1, LRWD1, LRRN4CL, THAP2, CZIB, FAM181A, SLC22A11, FUBP3, SETD2, ADAMTSL4, RRM2B, ZNF440, SLC35F1, KLHL3, KMT2E, CLEC4F,
IGFN1, FAM133B, EEF1D, ONECUT1, GPRIN1, EGFR, INF2, SYCE1, CACNA2D4, UPB1, RBPJL, DNAJC1, NKX2-2, ACAD9, NRG3, HSPA9, SLC49A4, INPP5D, TRIM62, CEACAM18, SEMA3G, FBXL17, FGD5, NCOA2, PSPC1,
SCARA5, RFX6, DACT2, CPNE6, AHR, RNF228, OMG, ARPC1A, TBX1, HJURP, SETD1A, VGLL2, MYL4, CTRC, RLN3, EPS8L3, KRABD1, CCDC12, MYH9, TRIM14, PRAM1, HSD17B3, KRT5, TJP3, TRIM64C,
ZNF583, GSX1, DOCK11, PRM3, MAGEB6, PRR23E, ITGA5, HHIPL1, SNURF, DRC5, FGF6, TRIM7, ZFP41, ISL2, VAMP8, GGCX, TIMP1, PIGV, KIF5A, C2CD4D, ABHD6, ZNF648, PDZRN3, TINF2, NFE2,
KRTDAP, GALNT17, PRAMEF15, RANBP6, ELL2, TOX4, CSF2RB, CLSTN1, PMP22, ZNF32, PLEKHA7, RSPH1, DNAJA3, SUSD5, PANX3, FCGR3B, DSCAM, UBL3, RNF168, SSC5D, PTTG2, FARS2, LYRM4, MAN2B1, YPEL4,
FBXO5, PPIAL4E, RAD54L2, B3GNT8, NAA30, ZNF774, SEL1L3, S100A6, MTCL2, COX14, CYP2R1, CPSF1, LMNTD2, B4GAT1, SCARF2, RAB3A, REEP5, GPR61, FAM174C, HDAC5, PMS1, ORMDL1, UTRN, FAM162B, ADNP2,
SSBP3, STAT1, SS18L1, MCTP1, RNF145, CRIM1, TSPAN1, DRAXIN, CT47B1, GAB3, OR14C36, TBC1D10C, APOBEC3H, CYP4A22, PHGR1, PTK7, ATL3, RNF19A, ARHGAP17, IGSF9, WBP2NL, POLR2C, SLC46A2, CCDC88A, WFS1,
KIF25, HAP1, ANKRD49, MRE11, ACIN1, TNNT2, BGN, NELFE, SKIC2, MEX3B, TMC2, QTRT2, PPP6C, VSIR, ILDR1, MMP24, SFTPB, KCNIP1, ADAMTS20, FCRL3, DNAJC15, CD7, MGAM, SLC12A8, ADIG

Gene list: MAFA
v-maf avian musculoaponeurotic fibrosarcoma oncogene homolog A. MAFA is a transcription factor that binds RIPE3b, a conserved enhancer element that regulates pancreatic beta cell-specific expression of the insulin gene (INS; MIM 176730) (Olbrot et al., 2002 [PubMed 12011435]).[supplied by OMIM, Mar 2008] (NCBI Entrez Gene Database, 389692)
Link: https://ncbi.nlm.nih.gov/gene/389692
